# GOMF_C_TYPE_GLYCEROPHOSPHOLIPASE_ACTIVITY

Organism: Mus musculus
Source: MSigDB 2026.2.Mm, GO molecular function

C-type glycerophospholipase activity

Members (25):
- Plcz1 (phospholipase C, zeta 1)
- Plch2 (phospholipase C, eta 2)
- Plcg1 (phospholipase C, gamma 1)
- Plcb2 (phospholipase C, beta 2)
- Plcb4 (phospholipase C, beta 4)
- Plcd4 (phospholipase C, delta 4)
- Ccr1l1 (C-C motif chemokine receptor 1 like 1)
- Smpd1 (sphingomyelin phosphodiesterase 1, acid lysosomal)
- Gdpd5 (glycerophosphodiester phosphodiesterase domain containing 5)
- Plcd3 (phospholipase C, delta 3)
- Phospho1 (phosphatase, orphan 1)
- Plce1 (phospholipase C, epsilon 1)
- Plcl2 (phospholipase C-like 2)
- Plcd1 (phospholipase C, delta 1)
- Plch1 (phospholipase C, eta 1)
- Plcb1 (phospholipase C, beta 1)
- Sgms1 (sphingomyelin synthase 1)
- Plcb3 (phospholipase C, beta 3)
- Sgms2 (sphingomyelin synthase 2)
- Plcg2 (phospholipase C, gamma 2)
- Plcl1 (phospholipase C-like 1)
- Ccr1 (C-C motif chemokine receptor 1)
- Ccl5 (C-C motif chemokine ligand 5)
- Gdpd2 (glycerophosphodiester phosphodiesterase domain containing 2)
- Gdpd4 (glycerophosphodiester phosphodiesterase domain containing 4)

Exact source: GO:0004629
